Gene list: MP_ABNORMAL_CELLULAR_REPLICATIVE_SENESCENCE
Species: Mus musculus
Database: MSigDB 2026.2.Mm, Mammalian Phenotype Ontology
Description: anomaly in the process in which a cell progresses from its inception to the end of its lifespan, which occurs as the cell continues cycles of growth and division
Exact source: MP:0008007

Members (73):
Terf1, Trp53, Atmin, Ep300, Ing1, Dino, Prmt7, Fanci, Bmi1, Ggct, Pcbp4, Ninj1, Patz1, Ubc, Bub1, Cul7, Clpp, Zfp768, Tert, Kdm5a, Ercc1, Uimc1, Sirt2, H3f4, Sprtn,
Babam2, Mettl15, Ncoa4, Cdkn1a, Sirt6, Usp4, Cdk5rap2, Smurf2, Hat1, Rad9b, Brip1, Cks1b, Kmt2a, Rtel1, Scmh1, Cpne7, Zfp277, Cdc14b, Skil, Mtf2, Ppp1r13l, Phc2, Ewsr1, Zcchc17, Bub1b,
Oga, Nono, Atr, Ctc1, Tpp2, Brca2, Ybx1, Ercc6l, Mcm9, Gins3, Trp63, Eloa, Slx4, Trim27, Xrcc6, Ten1, Cdkn2a, Pa2g4, Prmt6, Mapkapk5, Fxn, Brca1, Gnl3
